# monosaccharide binding

Organism: Bos taurus
Source: Gene Ontology annotations
Aspect: molecular function
Evidence codes: IBA biological aspect of ancestor; IEA electronic annotation; ISS sequence or structural similarity

Binding to a monosaccharide. Monosaccharides are the simplest carbohydrates; they are polyhydroxy aldehydes H[CH(OH)]nC(=O)H or polyhydroxy ketones H[CHOH]nC(=O)[CHOH]mH with three or more carbon atoms. They form the constitutional repeating units of oligo- and polysaccharides.

Genes annotated directly (4):
- FBP1 (fructose-bisphosphatase 1): enables, ISS
- GPI (glucose-6-phosphate isomerase): enables, IBA
- ALPK1 (alpha kinase 1): enables, IEA
- FUOM (fucose mutarotase): enables, IEA

Further genes annotated to more specific terms (45):
ALDOB, ASGR2, CLEC10A, CLEC4A, CLEC4D, CLEC4G, CLEC6A, CLN5, COLEC10, COLEC11, EGLN1, EGLN2, EGLN3, ENG, G6PD, GALK1, GCK, HK1, HK2, HK3, HKDC1, IGF2R, KHK, LMAN2L, LOC538810,
MBL2, MRC1, OGFOD1, OGFOD2, OGFOD3, P3H1, P3H2, P3H3, P4HA1, P4HA2, P4HA3, P4HTM, PFKL, PLOD1, PLOD2, PLOD3, SELP, SLC2A3, SLC2A5, SLC2A8

Identifier: GO:0048029
Parent terms: is a carbohydrate binding; is a small molecule binding
Child terms with annotated genes: galactose binding (2); D-glucose binding (9); D-mannose binding (13); L-ascorbic acid binding (16); fucose binding (5); fructose binding (5)
